Organism: Homo sapiens
Source: Enrichr library GTEx Tissues V8 2023
Set type: genes expressed above or below average in a tissue or tissue sample
Resource: https://gtexportal.org/home/

Up-regulated or higher (100):
MICALL2 FOXD2 BMP8B NGFR ST6GALNAC2 EPB41L2 HSPA12A SLC25A48 THSD7A GAS2L3 STARD13 USP53 FOXD1 VWA1 ITGB4 MPZ PLAG1 NEK1 AFAP1L2 GNRH1 VIT BIRC7 EBF2 KIF19 PAPLN
SCN7A INF2 TLDC2 GFRA3 ITGA6 SPTBN5 NCMAP ADD3 DHH AHR FOXD3 PMP22 ABCA10 SECISBP2L SLITRK5 PTCH1 EMILIN3 LCTL NRBP2 CYB5R2 EGFL8 SFRP5 LMTK1 INSC XKR4
ARHGEF10 ENTPD2 PRICKLE1 SORCS1 TMPRSS5 MIA IL17B CDH19 IL34 ARHGAP19 DISC1 WNT6 KANK4 GAB1 SBSPON DCLK3 CHL1 DRP2 GRIK3 PTPDC1 CYP2U1 RHBDF1 PRRG3 LGI4 CLDN19
GJC3 SEMA4C SMCO3 ANGPTL7 FIGN TET1 PLEKHA4 SLC2A1 PRIMA1 COL28A1 ITGB8 SH3PXD2A AKAP19 ABCA8 APOD ARHGAP39 GLI1 EHBP1 IL1RAPL1 PRX SEMA3B SHH SYT10 OR6B2 SHC4

Set: Nerve - Tibial Male 60-69
